PQR514
Homo sapiens, Probes & Drugs

Targets (6):
- MAPKAP1 (MAPK associated protein 1): biochemical pActivity 7.47; cellular pActivity 7.77
- MLST8 (MTOR associated protein MLST8): biochemical pActivity 7.47; cellular pActivity 7.77
- MTOR (mechanistic target of rapamycin kinase): biochemical pActivity 7.47; cellular pActivity 7.77
- PIK3CA (phosphatidylinositol-4,5-bisphosphate 3-kinase catalytic subunit alpha): biochemical pActivity 8.66
- RICTOR (RPTOR independent companion of MTOR complex 2): biochemical pActivity 7.47; cellular pActivity 7.77
- RPTOR (regulatory associated protein of MTOR complex 1): biochemical pActivity 7.1; cellular pActivity 7.21
